tau
Homo sapiens, Harmonizome dataset GeneRIF Biological Term Annotations

Set type: biological term
Association: gene-biological term associations from literature-supported statements describing functions of genes
Measurement: association by literature curation

Genes (193):
CSN2, GTF2A1L, PTPA, PPP2R2B, DAPK1, VSNL1, MBNL2, HSPA4, RELN, A2M, CAMK2A, RPS6KB2, SIRT1, BAG1, DNAJA1, SRSF4, CRHR1, LCMT1, TGM1, CHRM1, CDH2, NMNAT2, APP, ACHE, PLSCR1,
PRKRA, YWHAQP4, HDAC6, SQSTM1, TARDBP, ALOX5, STK11, YWHAB, HLA-B, NUB1, PPP2CA, SST, PRKAA1, VCP, OGT, APOE, TTBK1, CDK5, YWHAZ, MAP2, PIK3CG, MARK2, EIF2AK2, FUS, PSEN1,
LRP1, PAK5, CDK1, SERPINF1, C9orf72, CSNK1D, HSPA1A, SYVN1, SET, SFPQ, PPARGC1A, CAPN1, PRKN, MMP9, PRNP, DCTN1, YWHAE, PLAAT4, IL18, SRSF2, RCAN1, HP, TAOK1, SAFB, CREB1,
DPYSL2, UBQLN2, PTEN, LEP, NPEPPS, GRB2, PIK3CA, TP73, CDC37, DYRK1A, MAPK8IP1, MAPK13, CASP3, CASP6, BACE1, ACE, ESR1, LRRK2, MARK1, SYK, TTBK2, HTT, PCSK1N, CX3CL1, MIR132,
LIMS1, TAOK2, WWOX, F2, PARP1, FKBP5, STUB1, EIF4A1, SUMO1, HSPB1, SLC1A3, UBC, KIDINS220, PCBP3, OGA, SP1, BCL2L12, RBM4, GSK3B, CHRM2, MMP3, ESR2, HSP90AB1, NOS2, CALHM1,
BCHE, MAPK8, HSPB6, CDK5R1, RHOA, NGF, NUP62, SRC, DKK1, GRK2, CHEK2, BDNF, CDK18, MBNL1, GRN, KLC1, DUSP22, TRA2B, PLCG1, GSK3A, STOX1, EIF4EBP1, VDAC1, MIR125B1, MTOR,
RIGI, DGKQ, GNA12, HSPA5, AKT1, STH, SNCA, PTPN1, DDX5, HTRA1, EGR1, SRSF6, MAPT, CHRM3, SRSF7, AK1, DNM1L, DMPK, NPC1, TERT, PIN1, YWHAG, PRKACA, ZC3H14, ABL1,
ERBB2, CHEK1, S100B, SRSF11, YWHAQ, PCBP2, SLC2A1, CHRNE, HSPA8, FKBP1A, FYN, SORL1, DLG4, IAPP, GRIN2B, ERCC1, HFE, FKBP4
